Organism: Candida albicans SC5314
Source: Gene Ontology annotations
Aspect: cellular component
Evidence codes: IBA biological aspect of ancestor

Genes annotated directly (3):
- CAALFM_C202630WA (uncharacterized protein): part of, IBA
- CAALFM_C406090CA (uncharacterized protein): part of, IBA
- RRN11 (Rrn11p): part of, IBA

GO term: RNA polymerase I core factor complex
A RNA polymerase I-specific transcription factor complex that is required for the transcription of rDNA by RNA polymerase I. In yeast the complex consists of Rrn6p, Rrn7p, and Rrn11p.
Identifier: GO:0070860
Parent terms: is a RNA polymerase I transcription regulator complex
